Organism: Rattus norvegicus
Source: miEAA, GO Annotations indirect mature

microRNAs (2):
rno-miR-30a-5p rno-miR-98-5p

microRNA set: fertilization (GO:0009566)
